Organism: Homo sapiens
Source: ChEA3 tissue library, other lower GI
Content: genes co-expressed with the factor in samples of this tissue

Co-expressed genes (300):
CFL1, EMC10, FASTK, SPPL2B, ARHGDIA, RAB11B, FAM234A, MED16, MAP2K7, MOB2, CAPN1, ZC3H18, PRKCSH, SCAMP2, TMEM129, PRR14, UBE2M, ADCK5, DDX54, PPP1R37, IQCE, SHARPIN, PACS2, MAP2K2, INTS11,
PAK4, WDR13, SLC67A1, SARS2, ZNF444, SPHK2, TLE5, HINT2, NELFB, USF2, TRIR, RFNG, ZNF747, PTPA, SIRT2, SLC35A4, DYNC2I2, LMF2, AUP1, SCAF1, GNB2, TMEM80, CHMP1A, NUP62, SELENOO,
RHOT2, ECHS1, PPP2R1A, C19orf25, HGH1, PRKD2, WBP2, THAP4, BRD4, PTGES2, MLX, TMEM259, FBXO44, RAB5C, RBCK1, ALDH16A1, GTF3C5, THOC6, MED22, HAGH, GSK3A, RNF167, ZNF768, CDK16, OAZ1,
BAG6, ARAF, FBXW5, OGFR, GFUS, FKBP8, EPN1, ZGPAT, CLTB, UCK1, CDC37, YJU2, ATP6V0D1, CSNK2B, NAPA, CTDSP1, PNPLA2, CAPZB, HGS, TPI1, NDOR1, COASY, AP2A2, SF3A2, IKBKG,
LYPLA2, MAP1S, MYO1C, MPST, TCF25, C8orf82, FAM50A, CENPB, ZNF672, NR2F6, ZFPL1, RELA, SELENOW, CLASRP, DNAJB2, NR1H2, MLF2, EDF1, APC2, KDELR1, GIPC1, RFX1, SH3GL1, SLC25A6, AJM1,
ACTMAP, MAN1B1, LSM4, ZNF668, PEBP1, NANS, SYMPK, MBD3, TUSC2, CYC1, AIFM2, MVD, CASKIN2, TAF6, ARF1, ABCD1, ATG4B, SF3B4, SMARCC2, UQCRC1, MED25, BTBD2, ROGDI, INO80E, PTPN23,
POR, MBD6, MAEA, DDX56, CLTA, ARPC1A, OTUD5, TUBGCP2, CORO1B, MGRN1, EIF1, CC2D1A, P4HTM, NELFA, REXO1, FZR1, TP53I3, CHERP, CXXC1, GPS1, PTOV1, SF3B2, PPP6R1, ANKRD11, AKR1A1,
HNRNPUL1, PIDD1, YIPF3, RUSC1, ARSA, TRAF7, RNF10, CSNK1D, NADK, PPDPF, HDAC10, HSF1, PRPF6, MRPL28, CCDC97, PRDX5, C6orf136, DNAL4, PPP1CA, SCAMP4, LONP1, ZBTB7A, RABL6, GUK1, CIAO3,
RAD9A, PDAP1, SLC35H1, UBXN6, RHBDD3, PLOD3, VPS4A, UNC93B1, SH3GLB2, TUFM, BRAT1, RHOC, POLD1, FAAP100, WFS1, PCYT2, SCYL1, SCRN2, ARF5, PMM1, GGA1, ATP5MC2, KIAA2013, PRR5, DNAJC4,
EIF3C, BSG, POLR2E, RALY, PKP3, RAB8A, RNF157, FLOT1, COQ4, NFIC, CD151, IRF2BP1, PRDX2, NDUFV1, PHLDA3, SGTA, CIB1, NAPRT, PAF1, STARD3, YJU2B, WIPI2, RNPEPL1, EHMT2, COX6A1,
CHMP2A, GTF2F1, MVB12A, BIN3, TMEM219, FAM3A, CISD3, EBP, RPS28, SIGIRR, ACBD4, TADA3, MCRS1, DYNLRB1, PGAP3, ATG13, TNIP2, SLC25A39, ZNF787, ERP29, TBC1D17, CDK11B, GSDMD, HPS1, PUF60,
RANBP3, LRRC14, CCDC92, GOLGA2, SART1, RBM10, MTATP8P1, STRN4, CLUH, DDA1, SLC67A1-AS, MBOAT7, KEAP1, ADAMTSL5, RAC1, MAF1, ATP6V0C, AKT1S1, UBB, IRF3, PLEKHM2, KLF16, VPS28, FAM174C, DCTN2

Transcription factor: ZNF213 (zinc finger protein 213)
